Gene set: FBXL14
Species: Homo sapiens
Database: Harmonizome dataset Pathway Commons Protein-Protein Interactions
Description: F-box and leucine-rich repeat protein 14. Members of the F-box protein family, such as FBXL14, are characterized by an approximately 40-amino acid F-box motif. SCF complexes, formed by SKP1 (MIM 601434), cullin (see CUL1; MIM 603134), and F-box proteins, act as protein-ubiquitin ligases. F-box proteins interact with SKP1 through the F box, and they interact with ubiquitination targets through other protein interaction domains (Jin et al., 2004 [PubMed 15520277]).[supplied by OMIM, Mar 2008] (NCBI Entrez Gene Database, 144699)
Link: http://www.ncbi.nlm.nih.gov/gene/144699
Set type: interacting protein
Association: protein-protein associations from low-throughput or high-throughput protein-protein interaction data
Measurement: association by data aggregation

Genes (9):
COPS5, AARSD1, HSP90AA1, DICER1, HSP90AB1, COPS6, CUL1, SNAI1, FKBP5
